Compound: 3-methyladenine
Species: Homo sapiens
Database: DSigDB
Evidence: text mining of abstracts

Genes named with it (59):
- PTK2B (protein tyrosine kinase 2 beta): PMID 20347887, 21351258, 22694815, 23023870, 23426850, 24735948
- ATG7 (autophagy related 7): PMID 24959866, 20167092, 22119900, 22553339, 24349176, 21437645
- HSPA5 (heat shock protein family A (Hsp70) member 5): PMID 22146761, 20593179, 22433868, 24970676, 21174067, 24631374
- BCL2L1 (BCL2 like 1): PMID 22367066, 21390063, 24755839, 24359639, 24066113
- DHFR (dihydrofolate reductase): PMID 23548125, 23238993, 23887854, 23680031, 23059970, 24448905
- EIF4EBP1 (eukaryotic translation initiation factor 4E binding protein 1): PMID 19878437, 21314123, 25034786, 21081844, 21964343
- ASPA (aspartoacylase): PMID 23633518, 24874737, 20626525, 20075199, 22162830, 22335252
- TSC1 (TSC complex subunit 1): PMID 21187062, 23903681, 22113203, 21928294, 23354068
- STAT3 (signal transducer and activator of transcription 3): PMID 22753156, 20008137, 20008137, 24599950, 20930550
- POLD4 (DNA polymerase delta 4, accessory subunit): PMID 22027097, 22276178, 22354961, 21437926, 24091667, 22496408
- PGP (phosphoglycolate phosphatase): PMID 22342518, 22218562, 20546110, 21947203, 20603834, 20104024
- SLC7A1 (solute carrier family 7 member 1): PMID 20856861, 22902401, 20431246, 22367066, 20417273
- ROS1 (ROS proto-oncogene 1, receptor tyrosine kinase): PMID 21964636, 25070048, 21468592, 24643125, 24859355, 23994029
- HPD (4-hydroxyphenylpyruvate dioxygenase): PMID 22290406, 21673516, 21946213, 20472559, 24671253
- ABCA1 (ATP binding cassette subfamily A member 1): PMID 24026338, 24705173, 24349176, 22322152, 22322152, 23643751
- ATG12 (autophagy related 12): PMID 21447043, 24760879, 22046561, 22848622, 22862962, 23726866
- TNF (tumor necrosis factor): PMID 21559479, 22027097, 22027097, 23144925, 23941769, 24722831
- INS (insulin): PMID 21966953, 22162830, 22155234, 22862962, 21081844, 19887566
- MAP1LC3A (microtubule associated protein 1 light chain 3 alpha): PMID 20856861, 23427159, 21593476, 23372817, 21559479, 20667501
- LAMP1 (lysosome associated membrane protein 1): PMID 23372817, 21112602, 20054683, 22155234, 21799881, 22322152
- CBX8 (chromobox 8): PMID 22190546, 21826710, 20657602, 20179157, 22178132, 22745580
- CYCS (cytochrome c, somatic): PMID 20361931, 24026338, 20667592, 22335252, 22209856, 22521819
- OPTN (optineurin): PMID 22290406, 19910412, 21185854, 22088918, 23197835, 24297300
- BCL2 (BCL2 apoptosis regulator): PMID 22579788, 21681342, 21846367, 20513003, 23954967, 23689597
- STXBP1 (syntaxin binding protein 1): PMID 20685830, 21845869, 21846367, 23548375, 21126216, 24625982
- CCL22 (C-C motif chemokine ligand 22): PMID 23358928, 24305604, 20223224, 22745580, 24358301
- MAP1LC3B (microtubule associated protein 1 light chain 3 beta): PMID 23034329, 21458423, 24760879, 24440343, 20593179, 22367066
- STIP1 (stress induced phosphoprotein 1): PMID 21371883, 21371883, 21536669, 21463664, 23358928, 22543123
- RHO (rhodopsin): PMID 20059996, 22476098, 20802972, 21799881, 23994029, 24136224
- IL6 (interleukin 6): PMID 23144925, 22155234, 21406388, 22753156, 20008137, 20008137
- LAMP2 (lysosome associated membrane protein 2): PMID 22519722, 23364609, 23370673, 20574158, 22155234, 23233667
- PIK3C3 (phosphatidylinositol 3-kinase catalytic subunit type 3): PMID 20525898, 21437926, 20104024, 20634405, 23685141, 24599950
- MCL1 (MCL1 apoptosis regulator, BCL2 family member): PMID 23633518, 23688351, 22638980, 22219388, 23681223
- ULK1 (unc-51 like autophagy activating kinase 1): PMID 22354961, 22498478, 24440343, 23508272, 23743762, 23132296
- MAPK3 (mitogen-activated protein kinase 3): PMID 24944076, 22276178, 22276178, 24269624, 22496408, 20054683
- BECN1 (beclin 1): PMID 23703965, 21716292, 20484657, 20167092, 20667501, 24329555
- HMOX1 (heme oxygenase 1): PMID 23535229, 23535229, 21437926, 21437926, 24817946
- BNIP3 (BCL2 interacting protein 3): PMID 21465467, 22719070, 24743740, 19935772, 23504944, 22297293
- MTOR (mechanistic target of rapamycin kinase): PMID 23158146, 21966953, 22085202, 24319109, 23411211, 23954967
- CEBPZ (CCAAT enhancer binding protein zeta): PMID 24424244, 22146761, 22146761, 22433868, 21174067, 24631374
- TLR4 (toll like receptor 4): PMID 20826541, 20826541, 24219662, 24219662, 21406388, 24799628
- CASP9 (caspase 9): PMID 20802972, 21437645, 23647462, 22771248, 22824846, 24008047
- NUP62 (nucleoporin 62): PMID 24959866, 20400854, 23689597, 22082874, 24011333, 22898350
- AURKB (aurora kinase B): PMID 21614555, 24337840, 24491919, 23683277, 23823138, 23663345
- CASP8 (caspase 8): PMID 23647462, 22771248, 21421874, 24722831, 22218562, 22915764
- RNASEH2A (ribonuclease H2 subunit A): PMID 24089565, 22046561, 22496408, 22540380, 19901560
- ATP8A2 (ATPase phospholipid transporting 8A2): PMID 23718223, 23838188, 20713077, 24643125, 20593179, 21390063
- DECR1 (2,4-dienoyl-CoA reductase 1): PMID 22245997, 22302008, 22322529, 23777333, 24847907, 24322755
- SIRT1 (sirtuin 1): PMID 23710679, 21915620, 23358928, 24378473, 24449278, 22995302
- SYBU (syntabulin): PMID 24142735, 20350574, 20667592, 22290406, 21959048, 21728063
- EPHB2 (EPH receptor B2): PMID 22898350, 22822377, 22466960, 24012930, 21568648, 22689083
- NSG1 (neuronal vesicle trafficking associated 1): PMID 23823138, 22973058, 22915764, 23268708, 22927544, 22745580
- CASP3 (caspase 3): PMID 20361931, 21559306, 23838188, 21593476, 22138567, 20888686
- APP (amyloid beta precursor protein): PMID 23372817, 21950964, 22108007, 24440753, 21412169, 21463664
- UBASH3B (ubiquitin associated and SH3 domain containing B): PMID 21314123, 24449278, 23404079, 21081844, 21964343, 21928294
- TP53 (tumor protein p53): PMID 21490426, 23238993, 23238993, 21185854, 21614555, 22466960
- PARP2 (poly(ADP-ribose) polymerase 2): PMID 22209856, 23563171, 23592903, 21690574, 24297300, 24823293
- LDHA (lactate dehydrogenase A): PMID 21162920, 24440753, 23864738, 23396060, 22330834, 24561269
- RPS6KB1 (ribosomal protein S6 kinase B1): PMID 22209892, 21915620, 21595977, 22113203, 19887566, 23813779
